Organism: Caenorhabditis elegans
Source: WormEnrichr library Anatomic Associations WormBase 2018
Set type: genes associated with an anatomical structure

Genes (21):
ceh-34, cysl-1, dkf-1, dop-4, flp-6, frpr-4, gfi-1, hlh-14, nlp-3, odr-1, pdfr-1, ric-19, rict-1, rig-3, rig-6, tbx-2, tmc-1, unc-17, unc-32, unc-7, unc-9

Gene set: I1 neuron(WBbt:0003649)
